Organism: Mus musculus
Source: Alliance of Genome Resources curated wild-type expression
Aspect: anatomical structure

Genes expressed here (2):
- Atp6v1b1 (ATPase, H+ transporting, lysosomal V1 subunit B1): (TS23, RNA in situ) PMID:21267068
- Rb1cc1 (RB1-inducible coiled-coil 1): (TS25, immunohistochemistry) PMID:15375585

Further genes annotated to more specific terms (69):
- Cabp4 (calcium binding protein 4)
- Trip4 (thyroid hormone receptor interactor 4)
- Prmt1 (protein arginine N-methyltransferase 1)
- Reps1 (RalBP1 associated Eps domain containing protein)
- Abhd11 (abhydrolase domain containing 11)
- Msh2 (mutS homolog 2)
- S100a10 (S100 calcium binding protein A10 (calpactin))
- Armh4 (armadillo-like helical domain containing 4)
- Cep68 (centrosomal protein 68)
- Mrps30 (mitochondrial ribosomal protein S30)
- Agk (acylglycerol kinase)
- Arxes1 (adipocyte-related X-chromosome expressed sequence 1)
- Pja2 (praja ring finger ubiquitin ligase 2)
- Wasf3 (WASP family, member 3)
- Mmgt1 (membrane magnesium transporter 1)
- Arpp21 (cyclic AMP-regulated phosphoprotein, 21)
- Ywhab (tyrosine 3-monooxygenase/tryptophan 5-monooxygenase activation protein, beta polypeptide)
- Zfp536 (zinc finger protein 536)
- Rheb (Ras homolog enriched in brain)
- Kri1 (KRI1 homolog)
- Riox2 (ribosomal oxygenase 2)
- Fchsd2 (FCH and double SH3 domains 2)
- Mecp2 (methyl CpG binding protein 2)
- Ankmy2 (ankyrin repeat and MYND domain containing 2)
- Cenpo (centromere protein O)
- Cntn2 (contactin 2)
- Ehd3 (EH-domain containing 3)
- Atp1a2 (ATPase, Na+/K+ transporting, alpha 2 polypeptide)
- Lrrc42 (leucine rich repeat containing 42)
- Dnajb6 (DnaJ heat shock protein family (Hsp40) member B6)
- Ngly1 (N-glycanase 1)
- Ppm1h (protein phosphatase 1H (PP2C domain containing))
- Slc25a46 (solute carrier family 25, member 46)
- Prkar1a (protein kinase, cAMP dependent regulatory, type I, alpha)
- Zfp772 (zinc finger protein 772)
- Nxt1 (NTF2-related export protein 1)
- Ipo13 (importin 13)
- Sergef (secretion regulating guanine nucleotide exchange factor)
- Tubg2 (tubulin, gamma 2)
- Mprip (myosin phosphatase Rho interacting protein)
- Mapk1ip1 (mitogen-activated protein kinase 1 interacting protein 1)
- Cisd1 (CDGSH iron sulfur domain 1)
- Pex5 (peroxisomal biogenesis factor 5)
- Bmerb1 (bMERB domain containing 1)
- Ccm2 (cerebral cavernous malformation 2)
- Lad1 (ladinin)
- Nipal3 (NIPA-like domain containing 3)
- Adipor2 (adiponectin receptor 2)
- Taf13 (TATA-box binding protein associated factor 13)
- Ifi44l (interferon-induced protein 44 like)
- Hsd17b7 (hydroxysteroid (17-beta) dehydrogenase 7)
- Cflar (CASP8 and FADD-like apoptosis regulator)
- Echdc2 (enoyl Coenzyme A hydratase domain containing 2)
- Asns (asparagine synthetase)
- Lrrn1 (leucine rich repeat protein 1, neuronal)
- Psma3 (proteasome subunit alpha 3)
- Dcun1d5 (defective in cullin neddylation 1 domain containing 5)
- Lypla2 (lysophospholipase 2)
- Ciapin1 (cytokine induced apoptosis inhibitor 1)
- Rmp64 (ribonuclease MRP subunit p64)
- Gstm5 (glutathione S-transferase, mu 5)
- Med25 (mediator complex subunit 25)
- Zfp184 (zinc finger protein 184 (Kruppel-like))
- Snap91 (synaptosomal-associated protein 91)
- Gcnt1 (glucosaminyl (N-acetyl) transferase 1, core 2)
- Utp4 (UTP4 small subunit processome component)
- Arhgap39 (Rho GTPase activating protein 39)
- Shisa4 (shisa family member 4)
- Dbr1 (debranching RNA lariats 1)

Structure: tail ganglion
Identifier: EMAPA:18371
Parent terms: is a ganglion; part of tail peripheral nervous system
Child terms with annotated genes: tail dorsal root ganglion (70)
